SW1463
Homo sapiens, Harmonizome dataset COSMIC Cell Line Gene Mutation Profiles

Set type: cell line
Association: gene-cell line associations by mutation of gene in cell line
Measurement: gene mutation by data aggregation

Genes (378):
AP5Z1, RABGAP1L, SLC5A9, WDFY2, GLTP, NELL1, PKDREJ, CTHRC1, PLAAT5, TRIM41, PODXL, HCCS, FREM2, ZNF28, ZNF276, KLHDC7A, CNTNAP5, PDLIM4, RIMS2, RIC1, RHBDF2, FHIP2B, NOX3, MYPN, FOXK1,
CLEC18A, UBQLN3, CASP8, MROH7, LRRK2, TTC39A, TRPC3, FAM149A, BCLAF1, ARPC5L, FLT1, RELN, HMCN1, HIP1, LTN1, FAAH2, GCN1, MARF1, PAPPA, PAPPA2, ADGRF3, HECW1, PNRC1, PHF8, CDH16,
LRRC1, MAGI2, MYH1, SOX9, MAP3K12, TCP10L2, TTN, SOAT1, CEP290, FBN1, GOLGA4, STAT1, TIMELESS, GRM4, PDGFC, TMEM270, LRRD1, PCDHA12, KHDC1L, TMEM205, NCAPG, ASIC5, OR8D4, KCNH5, ACD,
WHRN, KLHL5, PGAP2, LRP5, MUC16, IFNGR1, ASXL3, CHI3L2, PRSS42P, ENGASE, XDH, PI4KB, AKAP5, MED12L, PIGG, LDLRAP1, GALNT17, PCDH19, DROSHA, ZNF675, FLG, ACCSL, CAMK2G, VCF2, MUC5B,
FZD4, MED27, SIPA1, SRPK3, PIKFYVE, SPANXN3, DNAH5, SF3A1, PBX1, DDX60L, AKNAD1, MDC1, EPHB1, NMUR1, F11R, GCC2, IL10RB, ARRDC5, ERICH6B, DNAJC21, APC, YEATS2, CERS2, PFKFB2, H2AC6,
ROS1, EIF2S2, MTMR4, C6, RAPGEF2, CRYBG3, PCDH11X, PRRC2B, DSG4, STK35, BOLA3, VRK3, EIF4ENIF1, CXCR4, TSHZ3, NEB, CCN1, SMAD9, ITGB6, BOD1L1, NPC1L1, CORO6, CWF19L2, PCDHB12, NXF3,
SMAD4, MPL, PCDHGB6, ZNF326, RAD21L1, FOLH1B, ARSF, PIGT, FRG1, TAMALIN, GRAMD1B, ALDH1A1, CCDC137, TRERF1, ANGPTL3, UNK, FBXW7, TRAIP, OR52M1, RTL1, TEX15, RFC3, TNFRSF10A, MPP2, ACHE,
MAP2, WWP1, ADGRV1, TACC2, ITGAD, CELSR2, CSMD1, XIRP2, TENM4, CNTN5, RBM27, GLUL, TGM3, DNAH14, PTPRG, SENP6, HTR3D, PCDHB8, DLGAP4, XRN1, USP40, SEMA4G, TRIM10, IGF2R, ELK3,
KLHL18, RSBN1L, SPESP1, CEP295, CCAR1, SV2A, ZMYM3, CSMD2, GIMAP8, BANK1, CHRM5, TTK, MBNL3, BCAP31, KDM2A, MUC12, MTHFD2, ATRX, ZNF93, MAN2B2, DNA2, KCTD16, RRP12, KIF21B, SIAE,
KLHL15, VWA5B1, FAM86C1P, SMPD1, LAMA2, SEL1L2, TCHH, SEPSECS, ITGAL, KNDC1, ELOA3DP, FCRL2, MLLT3, ABCB5, CNTN3, FKBP10, SPCS1, NDUFS4, USP38, EGR3, AHNAK2, SYNE1, HHATL, ASTN2, KREMEN1,
OR2T2, TMEM143, NBAS, EPHA7, LRP1B, SH3RF2, ZNF257, RBM23, OTOP2, DHX35, TRIM29, TOP3A, CRYBG2, TMEM45A, DIP2B, WASF3, TENM2, DOCK2, GBF1, MFRP, THEMIS, GOLGA8N, CLUL1, SYTL1, ZP1,
ESYT2, RPL14, RYR3, CTAGE9, DHX57, COL4A2, HK2, CCDC150, PXDNL, NUP98, MCM2, IQCE, PROM1, SLC2A1, TPTE2, A2ML1, SDR42E1, HIPK3, D2HGDH, PTPRR, MAZ, PLXNA2, NXPE3, PLCE1, MAN2B1,
CHST10, BCL9L, CREBBP, CPS1, DNAJC10, BCOR, SRRM2, SPEF2, IL4R, USH2A, COL27A1, OR10G7, NCOA1, PYGO1, SRRM4, GTF3C1, FAM124B, EPS8L3, ZNF479, ANO5, PRR23B, IGSF10, DST, NDUFA13, SCRIB,
CLCA2, USP30, LAYN, ISL1, MAP4K2, PIK3R4, ULK1, TMEM52, IRAG1, ZNF609, PLEKHH1, NRCAM, EHBP1L1, FREM3, DDR1, SV2C, FNDC3A, PRKAA2, EYS, PLTP, FSTL5, STK10, MUC5AC, COL25A1, CDH22,
ADAMTSL4, TMPRSS11E, DLEC1, CACNA1B, SUZ12, TRO, IKBIP, CHAT, PDZD2, GPR137, SETD1A, RHAG, U2SURP, PCDH18, ABCA13, ADGRL2, CLIP2, C1QB, S1PR3, TP53, P4HA3, PCDHGB3, DNAH11, KRAS, ST8SIA4,
ANAPC1, AKT3, NPAS3
